Gene list: regulation of extent of cell growth
Species: Homo sapiens
Database: Harmonizome dataset GO Biological Process Annotations 2015
Description: Any process that modulates the extent of cell growth. (Gene Ontology, GO_0061387)
Link: http://amigo.geneontology.org/amigo/term/GO:0061387
Set type: biological process

Genes (71):
- ANAPC2 (anaphase promoting complex subunit 2)
- APOE (apolipoprotein E)
- ARHGAP4 (Rho GTPase activating protein 4)
- BARHL2 (BarH like homeobox 2)
- BDNF (brain derived neurotrophic factor)
- BMPR2 (bone morphogenetic protein receptor type 2)
- CDH4 (cadherin 4)
- CDK5 (cyclin dependent kinase 5)
- CDK5R1 (cyclin dependent kinase 5 regulatory subunit 1)
- CDKL3 (cyclin dependent kinase like 3)
- CDKL5 (cyclin dependent kinase like 5)
- CTTN (cortactin)
- CXCL12 (C-X-C motif chemokine ligand 12)
- DCC (DCC netrin 1 receptor)
- DNM2 (dynamin 2)
- DRAXIN (dorsal inhibitory axon guidance protein)
- DSCAM (DS cell adhesion molecule)
- FGF13 (fibroblast growth factor 13)
- FN1 (fibronectin 1)
- GOLGA4 (golgin A4)
- GSK3B (glycogen synthase kinase 3 beta)
- ILK (integrin linked kinase)
- ISLR2 (immunoglobulin superfamily containing leucine rich repeat 2)
- IST1 (IST1 factor associated with ESCRT-III)
- LIMK1 (LIM domain kinase 1)
- LMTK1 (lemur tail kinase 1)
- LPAR3 (lysophosphatidic acid receptor 3)
- MACF1 (microtubule actin crosslinking factor 1)
- MAP1B (microtubule associated protein 1B)
- MAPT (microtubule associated protein tau)
- MEGF8 (multiple EGF like domains 8)
- MGLL (monoglyceride lipase)
- MT3 (metallothionein 3)
- NDEL1 (nudE neurodevelopment protein 1 like 1)
- NGF (nerve growth factor)
- NKX6-1 (NK6 homeobox 1)
- NRCAM (neuronal cell adhesion molecule)
- NRP1 (neuropilin 1)
- NTN1 (netrin 1)
- NTRK3 (neurotrophic receptor tyrosine kinase 3)
- OMG (oligodendrocyte myelin glycoprotein)
- PAFAH1B1 (platelet activating factor acetylhydrolase 1b regulatory subunit 1)
- PLXNA3 (plexin A3)
- PLXNA4 (plexin A4)
- RAB11A (RAB11A, member RAS oncogene family)
- RND2 (Rho family GTPase 2)
- RNF6 (ring finger protein 6)
- RTN4 (reticulon 4)
- SEMA3A (semaphorin 3A)
- SEMA3F (semaphorin 3F)
- SEMA4D (semaphorin 4D)
- SEMA4F (ssemaphorin 4F)
- SEMA5A (semaphorin 5A)
- SEMA7A (semaphorin 7A (JohnMiltonHagen blood group))
- SLIT1 (slit guidance ligand 1)
- SLIT2 (slit guidance ligand 2)
- SPART (spartin)
- SPP1 (secreted phosphoprotein 1)
- SRF (serum response factor)
- TNFRSF12A (TNF receptor superfamily member 12A)
- TNR (tenascin R)
- TRPV2 (transient receptor potential cation channel subfamily V member 2)
- TTL (tubulin tyrosine ligase)
- TWF2 (twinfilin actin binding protein 2)
- ULK1 (unc-51 like autophagy activating kinase 1)
- ULK2 (unc-51 like autophagy activating kinase 2)
- VEGFA (vascular endothelial growth factor A)
- WDR36 (WD repeat domain 36)
- WNT3 (Wnt family member 3)
- WNT3A (Wnt family member 3A)
- WNT5A (Wnt family member 5A)
